# PMC4116208-pone.0103514.s004.xls-Up-regulated genes-Gene Symbol

Organism: Homo sapiens
Source: Enrichr library Rummagene signatures
Set type: gene sets mined from supplementary tables of open-access papers
Resource: https://rummagene.com/

Labelled up (121):
- TFF1 (trefoil factor 1)
- CERS6 (ceramide synthase 6)
- GSTM3 (glutathione S-transferase mu 3)
- ISG15 (ISG15 ubiquitin like modifier)
- ARNT2 (aryl hydrocarbon receptor nuclear translocator 2)
- TFF3 (trefoil factor 3)
- CENPU (centromere protein U)
- IFI27 (interferon alpha inducible protein 27)
- XBP1 (X-box binding protein 1)
- TOB1 (transducer of ERBB2, 1)
- TPD52 (tumor protein D52)
- DNALI1 (dynein axonemal light intermediate chain 1)
- SORD (sorbitol dehydrogenase)
- CXCL14 (C-X-C motif chemokine ligand 14)
- INPP4B (inositol polyphosphate-4-phosphatase type II B)
- CRIP1 (cysteine rich protein 1)
- TPSB2 (tryptase beta 2)
- UGDH (UDP-glucose 6-dehydrogenase)
- RBM47 (RNA binding motif protein 47)
- SERPINA3 (serpin family A member 3)
- TBC1D9 (TBC1 domain family member 9)
- GFRA1 (GDNF family receptor alpha 1)
- TUBA1A (tubulin alpha 1a)
- FOXA1 (forkhead box A1)
- MLPH (melanophilin)
- MAGED2 (MAGE family member D2)
- GATA3 (GATA binding protein 3)
- PLAAT3 (phospholipase A and acyltransferase 3)
- CCNB1 (cyclin B1)
- KRT19 (keratin 19)
- PRC1 (protein regulator of cytokinesis 1)
- LRRC17 (leucine rich repeat containing 17)
- CRABP2 (cellular retinoic acid binding protein 2)
- CYP4B1 (cytochrome P450 family 4 subfamily B member 1)
- SLC2A10 (solute carrier family 2 member 10)
- JPT1 (Jupiter microtubule associated homolog 1)
- CCND1 (cyclin D1)
- METRN (meteorin, glial cell differentiation regulator)
- CA12 (carbonic anhydrase 12)
- ANXA9 (annexin A9)
- SERPINA5 (serpin family A member 5)
- SH3BGRL (SH3 domain binding glutamate rich protein like)
- EPCAM (epithelial cell adhesion molecule)
- EVL (Enah/Vasp-like)
- AR (androgen receptor)
- ASPN (asporin)
- IRX5 (iroquois homeobox 5)
- VAV3 (vav guanine nucleotide exchange factor 3)
- ZWINT (ZW10 interacting kinetochore protein)
- WWP1 (WW domain containing E3 ubiquitin protein ligase 1)
- TPBG (trophoblast glycoprotein)
- UBE2S (ubiquitin conjugating enzyme E2 S)
- EMP2 (epithelial membrane protein 2)
- CDH1 (cadherin 1)
- TOP2A (DNA topoisomerase II alpha)
- TSPAN13 (tetraspanin 13)
- IFI27L1 (interferon alpha inducible protein 27 like 1)
- RHOB (ras homolog family member B)
- GOLM1 (golgi membrane protein 1)
- MX1 (MX dynamin like GTPase 1)
- RNASE4 (ribonuclease A family member 4)
- GALNT7 (polypeptide N-acetylgalactosaminyltransferase 7)
- IGFBP4 (insulin like growth factor binding protein 4)
- RETREG1 (reticulophagy regulator 1)
- TUFT1 (tuftelin 1)
- AGR2 (anterior gradient 2, protein disulphide isomerase family member)
- TRPS1 (transcriptional repressor GATA binding 1)
- PRSS23 (serine protease 23)
- CXCL10 (C-X-C motif chemokine ligand 10)
- MX2 (MX dynamin like GTPase 2)
- CKS2 (CDC28 protein kinase regulatory subunit 2)
- TPSAB1 (tryptase alpha/beta 1)
- IFI27L2 (interferon alpha inducible protein 27 like 2)
- CAMK2N1 (calcium/calmodulin dependent protein kinase II inhibitor 1)
- S100A14 (S100 calcium binding protein A14)
- MAOB (monoamine oxidase B)
- HSPB1 (heat shock protein family B (small) member 1)
- IFITM3 (interferon induced transmembrane protein 3)
- NRIP1 (nuclear receptor interacting protein 1)
- SCCPDH (saccharopine dehydrogenase (putative))
- GPRC5A (G protein-coupled receptor class C group 5 member A)
- IFIT1B (interferon induced protein with tetratricopeptide repeats 1B)
- FBP1 (fructose-bisphosphatase 1)
- IFIT1 (interferon induced protein with tetratricopeptide repeats 1)
- NHERF1 (NHERF family PDZ scaffold protein 1)
- EEF1A2 (eukaryotic translation elongation factor 1 alpha 2)
- ACOX2 (acyl-CoA oxidase 2)
- IFITM1 (interferon induced transmembrane protein 1)
- PDZK1P1 (PDZ domain containing 1 pseudogene 1)
- MUC1 (mucin 1, cell surface associated)
- TOX3 (TOX high mobility group box family member 3)
- IL6ST (interleukin 6 cytokine family signal transducer)
- DCPH1 (damage control phosphatase 1)
- SCGB2A2 (secretoglobin family 2A member 2)
- GALNT6 (polypeptide N-acetylgalactosaminyltransferase 6)
- PDZK1 (PDZ domain containing 1)
- STK39 (serine/threonine kinase 39)
- CFD (complement factor D)
- UGCG (UDP-glucose ceramide glucosyltransferase)
- RAB25 (RAB25, member RAS oncogene family)
- BMERB1 (bMERB domain containing 1)
- IGFBP2 (insulin like growth factor binding protein 2)
- ABAT (4-aminobutyrate aminotransferase)
- PLEKHF2 (pleckstrin homology and FYVE domain containing 2)
- EFHD1 (EF-hand domain family member D1)
- TOM1L1 (target of myb1 like 1 membrane trafficking protein)
- ECI2 (enoyl-CoA delta isomerase 2)
- COL11A1 (collagen type XI alpha 1 chain)
- MREG (melanoregulin)
- KRT18 (keratin 18)
- SLC44A4 (solute carrier family 44 member 4)
- MAPT (microtubule associated protein tau)
- IFI44L (interferon induced protein 44 like)
- PLAT (plasminogen activator, tissue type)
- LGALS3BP (galectin 3 binding protein)
- AMIGO2 (adhesion molecule with Ig like domain 2)
- SEMA3C (semaphorin 3C)
- DUSP4 (dual specificity phosphatase 4)
- SCGB2A1 (secretoglobin family 2A member 1)
- AGL (amylo-alpha-1,6-glucosidase and 4-alpha-glucanotransferase)
- PNMA1 (PNMA family member 1)

Study: PMC4116208
